# NPAS2 (neuronal PAS domain protein 2)

Organism: Homo sapiens
Source: DoRothEA, low-confidence levels D and E
Confidence scale: A (highest, curated) to E (lowest, predicted from motifs or co-expression)

Confidence E, positive mode of regulation (556):
PLEKHM1, NAT10, PLEKHH1, LIMS1, EGLN3, RAB40A, C11orf71, ZIK1, RAP1GAP2, SLC33A2, CRY1, PTGDS, POTEH, CIART, ADHFE1, ZMYND11, PZP, PITPNA, SUOX, PLXNA1, UCK2, JADE1, ATG5, DNAAF4, ADNP2,
CISD1, SOS1, GPI, PPP1R14B, FURIN, NFE2L3, KIF2A, POLR3D, PTGES2, TEX101, IKZF1, RCC1, ITGB3, PKM, GALNT15, FAM217B, VPS13D, CMTM2, KCNK1, RAD9A, LPCAT3, ERI1, SDC4, AAMDC, SPMIP9,
PPDPFL, TP53RK, ANGPT1, MCRS1, PLET1, RBBP8, DZIP1, CFTR, CST7, GGN, CEP85L, AGPAT3, PER2, LYPD8, CORO2A, TRMT61A, SH3BP5, NOD1, HNF4G, ABCA13, AARSD1, EPB41, LAMA1, TM9SF4, CAPN15,
SARM1, SIRPA, LY6H, MED12, ODC1, GTF3A, SLC25A31, PPP1R1B, CRY2, ST6GALNAC4, UBE2B, DLG5, RAB3IL1, MTERF1, CDK2AP2, ADGRL1, URB1, ZNF638, VCAN, GRHL1, FAM156B, NR2F2, STX2, CBX2, LINC03041,
PLEKHM2, CCNO, SAMD4A, ZBED4, DIAPH1, CSF2RB, GRK4, UTS2, ANK3, BEAN1, SEMA3D, HUS1B, POTEG, PRRC2B, KRTAP10-1, ECPAS, TRPV6, FAM81B, PER3, CDK2AP1, SEC61A1, HKDC1, SSTR5, TVP23B, CD55,
TTF2, ABTB1, ABTB2, PC, PER1, VCF1, CEP152, PITPNM1, ABR, PDPN, RFC4, CDKL3, LETM1, IGFBP2, CTHRC1, SRD5A3, DOC2B, NDUFAF7, PRDX3, SLC11A2, MAFG, MEIS3, TPBG, NHSL1, FAM120B,
MS4A13, C14orf132, DNAAF5, TSPAN15, ENOX1, EML2, GAL, NFIX, POGK, TEF, EMP2, ZNF296, BMAL1, UBE2Q2, BHLHA15, MYMK, PDHB, MAX, NUDT7, ANO9, MCF2L2, CCDC102B, FASTK, PRPF40B, CALN1,
SYNJ2, IL13, FBH1, SMAD2, OR6B2, CYS1, AQP6, SH3TC2, LPAR5, RETREG1, CHMP7, LRRC34, KLHL25, NOP14, LDHAL6B, EN2, ZNF598, NPPB, GFOD2, EPS8L1, CD7, NBDY, ZCCHC14, ADSS1, TCEA3,
TLX2, TRPM2, HMGCL, SLC24A4, HMGA1, CC2D1A, SLC6A1, ACTR3B, CRISPLD2, SLFN14, MICAL2, ABHD17C, DLGAP1, POLDIP3, TLK1, TBC1D24, AFDN, THSD7B, DTX2, NOVA2, ARHGAP45, KCMF1, AMY1A, BRSK1, RRBP1,
MARCHF3, KCTD1, GPM6A, UVRAG, NAV2, ASPHD2, SERPINA2, HNRNPA1, NME2, GRIA1, CCDC40, STPG3, LRMDA, RNF24, NSMF, BTNL9, DHX37, MET, ALG6, VIRMA, HSP90AB1, EMID1, KPRP, DNAJC12, CRACR2A,
FAM241B, C14orf93, PLB1, SLC38A5, NCLN, CNDP2, RPL22L1, FAM193B, USP31, VARS1, CFAP43, S100B, GCN1, FKBP11, C2CD2L, CANT1, TNIP2, STK24, HAS3, MYO1E, DHRS12, CHD4, SLC27A4, CACNA1B, WDSUB1,
INPP5B, LINC02914, RRAS2, LSG1, DOK7, LDLRAD3, TP73, HDAC4, SYT8, PPP1R12B, MYDGF, NECTIN4, GPATCH4, SERINC2, TYSND1, ZNF593, TFEB, RIOK2, MYH7B, CCR6, MACROH2A1, HARS2, SMG5, AP3D1, ATP1A1,
PEX26, SLC26A5, CCDC57, STYK1, MCCC2, ACCS, SEMA6D, SLC16A11, DEFB116, NECAP2, MLIP, CYFIP1, ACE, SRXN1, VNN1, PPARD, FCRL6, SLC7A1, DYRK2, SH3PXD2B, HEBP2, TRIM16, FBF1, CERK, ZBTB11,
CUL4A, SCMH1, SDCBP2, PPP1R13L, GRHPR, KRTAP19-4, RNF212, ASS1, SEC14L1, XPR1, LRRC56, P4HTM, GKN1, ICAM5, PGM2, ADAP1, CLEC16A, GCKR, DPAGT1, RNF223, TYRP1, MAU2, PLIN3, SS18L1, CKM,
ZSWIM4, ATP6V1B2, METTL3, ZBTB7B, OR5AU1, SYCP2, ZNF239, PALM3, FKRP, ATP2A2, ANKRD1, ISOC2, AAGAB, OLAH, CALD1, ALDH4A1, ABLIM2, VIPAS39, BTAF1, MMP24, LNX1, LRRC23, PLEKHA7, TMEM40, ACRBP,
CDC23, TUBA1C, PHETA1, C19orf48P, DCAF8, HRC, KIF26A, NFATC4, SLC35F2, CHLSN, SCN4B, HSFX2, PURG, MYBBP1A, PDE2A, PADI4, MYO16, MATN4, EIF4G1, TCERG1, AKT1, ANXA6, SMARCA4, COA7, VDR,
CMTM7, PEX19, MAPKAPK3, FJX1, CAVIN2, EMILIN1, SEC24A, RSPH10B, YARS1, FOXL1, SLCO5A1, COXFA4L2, SLC17A9, ELK1, AMY2A, OPLAH, SACK1G, AVPR2, OR5T1, DMRT2, CTNNA2, USP49, NCR3LG1, BRD4, IL36R,
SIPA1L1, POLE4, RASL10B, SLC38A12, SERPINE2, FRMD1, HLF, TBL1X, RTTN, TSTD3P, GUK1, SH3RF1, BORA, TEX28, INTS3, FAM156A, POTEM, SIRT7, PPA2, TWNK, ELOVL5, DGKB, OGFR, DLEU7, SULF1,
DPM2, DPEP1, SFMBT2, MIA2, SLC1A5, TGFB2, HLA-G, IL1R1, PGBD1, NPBWR2, ASCC2, CBFA2T3, LIMS3, SSRP1, CEP170B, NKD2, COPS7A, PPP2R3B, CCDC6, RAB17, BMAL2, ACSL5, CAMSAP3, ZNF275, TRAF3IP2,
DDA1, ENO1, C8orf33, ERICH6B, CHI3L1, BICDL1, MAP3K9, GABRB3, CSMD1, COPZ2, B4GALT3, SYBU, NCALD, NUP37, ZDHHC5, ATP2C2, AMBP, FAM182B, ZZZ3, ZDHHC9, SPRED2, ABCC1, ACAP3, CRHBP, SPRED3,
CDK5R1, DBN1, NOC3L, RITA1, NADK, IL12RB1, IFIT1, KRT86, SENP1, GLRX, KCNIP4, DMKN, DDX59, ANXA4, PACSIN1, PTPN3, NPC1, TAF12, NID1, ZNF831, PIM1, ZC3H11A, TNN, CRYBB1, GALE,
CARHSP1, C2CD4C, ADCY9, MCM5, ITPRIP, PTCHD3, TNPO2, RANGAP1, RND3, ADGRE2, MT-CO3, TRAPPC9, SAR1B, DNAJC5, ACADM, TTYH3, CHADL, KANK1, ANKS6, SLC6A9, STXBP2, LRRC14B, PITPNM2, SEC24D, GPR108,
QSER1, BCL11A, ZNF711, SCRT2, TEKTIP1, UGT8
